Organism: Gallus gallus
Source: Gene Ontology annotations
Aspect: cellular component
Evidence codes: IEA electronic annotation

Genes annotated directly (3):
- KANSL1L (KAT8 regulatory NSL complex subunit 1 like): part of, IEA
- KANSL1 (KAT8 regulatory NSL complex subunit 1): part of, IEA
- ATF2 (activating transcription factor 2): part of, IEA

Further genes annotated to more specific terms (28):
- A0A8V0X4Y2
- A0A8V0X885
- A0A8V0YPU1
- ACTB (actin, beta)
- ACTG1 (actin gamma 1)
- ACTG1L (actin gamma 1 like)
- ACTL6A (actin like 6A)
- BRD8 (bromodomain containing 8)
- DMAP1 (DNA methyltransferase 1 associated protein 1)
- EP400 (E1A binding protein p400)
- EPC1 (enhancer of polycomb homolog 1)
- EPC2 (enhancer of polycomb homolog 2)
- ING3 (inhibitor of growth family member 3)
- KANSL2 (KAT8 regulatory NSL complex subunit 2)
- KANSL3 (KAT8 regulatory NSL complex subunit 3)
- MCRS1 (microspherule protein 1)
- MEAF6 (MYST/Esa1-associated factor 6)
- MORF4L1 (mortality factor 4 like 1)
- MRGBP (MRG domain binding protein)
- MSL1 (male specific lethal 1 homolog)
- MSL2 (MSL complex subunit 2)
- MSL3 (MSL complex subunit 3)
- OGT (O-linked N-acetylglucosamine (GlcNAc) transferase)
- PHF20L1 (PHD finger protein 20 like 1)
- TRRAP (transformation/transcription domain associated protein)
- VPS72 (vacuolar protein sorting 72 homolog)
- YEATS2 (YEATS domain containing 2)
- YEATS4 (YEATS domain containing 4)

GO term: H4 histone acetyltransferase complex
A protein complex which is capable of H4 histone acetyltransferase activity.
Identifier: GO:1902562
Parent terms: is a histone acetyltransferase complex
Child terms with annotated genes: H4/H2A histone acetyltransferase complex (20); NSL complex (8); MSL complex (4)
